nucleotide transmembrane transport
Aspergillus nidulans FGSC A4, Gene Ontology annotations

The directed movement of nucleotide across a membrane.

Identifier: GO:1901679
Synonyms: nucleotide membrane transport
Parent terms: is a nucleotide transport; is a transmembrane transport
Child terms with annotated genes: FAD transmembrane transport (3); NAD transmembrane transport (1); mitochondrial ADP transmembrane transport (1); 5'-adenylyl sulfate transmembrane transport (1); 3'-phospho-5'-adenylyl sulfate transmembrane transport (1); guanine nucleotide transmembrane transport (1); pyrimidine nucleotide import into mitochondrion (2); mitochondrial ATP transmembrane transport (1)
Aspect: biological process
Evidence codes: IEA electronic annotation

Genes annotated directly (2):
- ANIA_10823 (putative mitochondrial folate carrier protein Flx1): involved in, IEA
- pmp47 (putative peroxisomal membrane protein Pmp47): involved in, IEA

Further genes annotated to more specific terms (6):
ANIA_04064, ANIA_04387, ANIA_00346, ANIA_05801, ANIA_05132, ANIA_01950
